# autosomal recessive nonsyndromic deafness 109

Organism: Mus musculus
Source: Alliance of Genome Resources disease annotations
Evidence codes: IEA electronic annotation

An autosomal recessive nonsyndromic deafness characterized by bilateral congenital severe to profound sensorineural hearing loss and vestibular dysplasia without balance or movement issues that has material basis in homozygous or compound heterozygous mutation in the ESRP1 gene on chromosome 8q22.1.

Associated genes (1):
- Esrp1 (epithelial splicing regulatory protein 1): implicated via orthology, IEA based on ESRP1 (Hsa)

Identifier: DOID:0111639
Synonyms: autosomal recessive deafness-109; DFNB109; ESRP1-related condition; HEARING LOSS, AUTOSOMAL RECESSIVE 109
Parent terms: is a autosomal recessive nonsyndromic deafness
